Hemorrhage
Homo sapiens, Harmonizome dataset DisGeNET Gene-Phenotype Associations

loss of blood from the vascular compartment to the exterior or into nonvascular body space as a result of rupture or severance of the blood vessels (Mammalian Phenotype Ontology, MP_0001914)

Link: https://www.disgenet.org/browser/0/1/0/C0585110
Set type: phenotype
Association: gene-phenotype associations curated from genetic association studies
Measurement: genetic association by data aggregation from genome-wide association and other genetic association studies

Genes (49):
- IL6 (interleukin 6)
- ADAMTS13 (ADAM metallopeptidase with thrombospondin type 1 motif 13)
- SERPINA1 (serpin family A member 1)
- NQO1 (NAD(P)H quinone dehydrogenase 1)
- CXCL1 (C-X-C motif chemokine ligand 1)
- MMP9 (matrix metallopeptidase 9)
- FSHR (follicle stimulating hormone receptor)
- REN (renin)
- TIMP1 (TIMP metallopeptidase inhibitor 1)
- FOS (Fos proto-oncogene, AP-1 transcription factor subunit)
- EPHA7 (EPH receptor A7)
- BDKRB2 (bradykinin receptor B2)
- CYP2C9 (cytochrome P450 family 2 subfamily C member 9)
- APOE (apolipoprotein E)
- MPL (MPL proto-oncogene, thrombopoietin receptor)
- ENG (endoglin)
- NOS3 (nitric oxide synthase 3)
- PTEN (phosphatase and tensin homolog)
- PRLR (prolactin receptor)
- F2 (coagulation factor II, thrombin)
- IL1A (interleukin 1 alpha)
- F7 (coagulation factor VII)
- VEGFA (vascular endothelial growth factor A)
- ADA (adenosine deaminase)
- CRP (C-reactive protein)
- PTPN11 (protein tyrosine phosphatase non-receptor type 11)
- TIMP2 (TIMP metallopeptidase inhibitor 2)
- HPS1 (HPS1 biogenesis of lysosomal organelles complex 3 subunit 1)
- FERMT3 (FERM domain containing kindlin 3)
- VWF (von Willebrand factor)
- CXCL2 (C-X-C motif chemokine ligand 2)
- BNIP3 (BCL2 interacting protein 3)
- CPB2 (carboxypeptidase B2)
- PLAU (plasminogen activator, urokinase)
- POMC (proopiomelanocortin)
- VKORC1 (vitamin K epoxide reductase complex subunit 1)
- CAV1 (caveolin 1)
- P2RY12 (purinergic receptor P2Y12)
- IL11 (interleukin 11)
- PODXL (podocalyxin like)
- ITGB3 (integrin subunit beta 3)
- PLAT (plasminogen activator, tissue type)
- HSPD1 (heat shock protein family D (Hsp60) member 1)
- CRYAB (crystallin alpha B)
- AVPR1A (arginine vasopressin receptor 1A)
- SLC35A1 (solute carrier family 35 member A1)
- TNFRSF11B (TNF receptor superfamily member 11b)
- MMP2 (matrix metallopeptidase 2)
- SERPINE1 (serpin family E member 1)
